# nuclear-transcribed mRNA catabolic process

Organism: Xenopus tropicalis
Source: Gene Ontology annotations
Aspect: biological process
Evidence codes: IBA biological aspect of ancestor; IEA electronic annotation; ISS sequence or structural similarity

The chemical reactions and pathways resulting in the breakdown of nuclear-transcribed mRNAs in eukaryotic cells.

Genes annotated directly (2):
- dis3l2 (DIS3 like 3'-5' exoribonuclease 2): acts upstream of or within, ISS; IEA
- xrn1 (5'-3' exoribonuclease 1): acts upstream of or within, IEA | involved in, IBA

Genes annotated directly: acts upstream of or within, IEA (5):
- lsm4 (LSM4 homolog, U6 small nuclear RNA and mRNA degradation associated)
- lsm1 (LSM1 homolog, mRNA degradation associated)
- nbas (NBAS subunit of NRZ tethering complex)
- lsm7 (LSM7 homolog, U6 small nuclear RNA and mRNA degradation associated)
- dis3 (DIS3 homolog, exosome endoribonuclease and 3'-5' exoribonuclease)

Genes annotated directly: involved in, IBA (6):
dxo, skic3, exosc3, mrto4, xrn2, exosc2

Further genes annotated to more specific terms (53):
- angel1 (angel homolog 1)
- angel2 (angel homolog 2)
- cnot1 (CCR4-NOT transcription complex subunit 1)
- cnot2 (CCR4-NOT transcription complex subunit 2)
- cnot3 (CCR4-NOT transcription complex subunit 3)
- cnot6l (CCR4-NOT transcription complex subunit 6-like)
- cnot8 (CCR4-NOT transcription complex subunit 8)
- ctif (CBP80/20-dependent translation initiation factor)
- dcp1a (decapping mRNA 1A)
- dcp1b (decapping mRNA 1B)
- dcp2 (decapping mRNA 2)
- dcps (decapping enzyme, scavenger)
- dhx34 (DEAH-box helicase 34)
- edc3 (enhancer of mRNA decapping 3)
- edc4 (enhancer of mRNA decapping 4)
- exosc10 (exosome component 10)
- exosc4 (exosome component 4)
- exosc5 (exosome component 5)
- exosc6 (exosome component 6)
- exosc7 (exosome component 7)
- exosc8 (exosome component 8)
- exosc9 (exosome component 9)
- ncbp1 (nuclear cap binding protein subunit 1)
- pabpn1l (poly(A) binding protein, nuclear 1-like (cytoplasmic))
- pan2 (poly(A) specific ribonuclease subunit PAN2)
- pan3 (poly(A) specific ribonuclease subunit PAN3)
- parn (poly(A)-specific ribonuclease)
- patl1 (protein associated with topoisomerase II homolog 1)
- patl2 (protein associated with topoisomerase II homolog 2)
- pelo (pelota homolog)
- pnrc2 (proline rich nuclear receptor coactivator 2)
- pym1 (PYM homolog 1, exon junction complex associated factor)
- rc3h1 (ring finger and CCCH-type domains 1)
- samd4b (sterile alpha motif domain containing 4B)
- skic2 (SKI2 subunit of superkiller complex)
- skic8 (SKI8 subunit of superkiller complex)
- smg1 (SMG1 phosphatidylinositol 3-kinase-related kinase)
- smg5 (SMG5 nonsense mediated mRNA decay factor)
- smg6 (SMG6 nonsense mediated mRNA decay factor)
- smg7 (SMG7 nonsense mediated mRNA decay factor)
- smg8 (SMG8 nonsense mediated mRNA decay factor)
- smg9 (SMG9 nonsense mediated mRNA decay factor)
- upf1 (UPF1 regulator of nonsense transcripts homolog)
- upf2 (UPF2, regulator of nonsense mediated mRNA decay)
- upf3a (UPF3A, regulator of nonsense mediated mRNA decay)
- upf3b (UPF3B, regulator of nonsense mediated mRNA decay)
- XB5726464 (provisional ortholog of ZFP36 ring finger protein like 1)
- zcchc7 (zinc finger, CCHC domain containing 7)
- zfp36 (ZFP36 ring finger protein)
- zfp36l1 (ZFP36 ring finger protein-like 1)
- zfp36l2 (ZFP36 ring finger protein-like 2)
- zfp36l2l (ZFP36 ring finger protein like 2 like gene 1)
- zfp36l2l.2 (ZFP36 ring finger protein like 2 like gene 2)

Identifier: GO:0000956
Synonyms: nuclear mRNA breakdown; nuclear mRNA catabolism; nuclear mRNA degradation
Parent terms: is a mRNA catabolic process
Child terms with annotated genes: nuclear-transcribed mRNA catabolic process, nonsense-mediated decay (18); nuclear-transcribed mRNA catabolic process, deadenylation-dependent decay (24); nuclear-transcribed mRNA poly(A) tail shortening (13); deadenylation-dependent decapping of nuclear-transcribed mRNA (7); nuclear-transcribed mRNA catabolic process, deadenylation-independent decay (5); nuclear-transcribed mRNA catabolic process, non-stop decay (3); nuclear-transcribed mRNA catabolic process, no-go decay (1); nuclear mRNA surveillance (8); histone mRNA catabolic process (1)
